# commitment complex

Organism: Schizosaccharomyces pombe
Source: Gene Ontology annotations
Aspect: cellular component
Evidence codes: IBA biological aspect of ancestor; IDA direct assay; IEA electronic annotation; ISO sequence orthology; ISS sequence or structural similarity

A spliceosomal complex that is formed by association of the U1 snRNP with the 5' splice site of an unspliced intron in an RNA transcript.

Genes annotated directly (9):
- smd3 (Sm snRNP core protein Smd3): part of, IBA
- usp103 (U1 snRNP-associated protein Usp103): part of, ISO; IEA
- uaf2 (U2 auxiliary factor small subunit Uaf2): part of, IDA PMID:12374752
- smd1 (Sm snRNP core protein Smd1): part of, IBA
- prp2 (U2 small nuclear RNA auxiliary factor small subunit, U2AF-59): part of, IDA PMID:12374752; IBA
- bpb1 (zinc finger-splicing factor Bpb1): part of, IDA PMID:12374752; IEA
- prp39 (U1 snRNP-associated protein Prp39): part of, IBA
- prp40 (U1 snRNP-associated protein Prp40): part of, ISS
- usp101 (U1 snRNP-associated protein Usp101): part of, ISO

Identifier: GO:0000243
Parent terms: is a U2-type spliceosomal complex
